Structure: peripodial epithelium
Species: Drosophila melanogaster
Database: Alliance of Genome Resources curated wild-type expression
Description: A squamous epithelium that makes up one side of the epithelial sac of which each imaginal disc consists, with the other side being the columnar epithelium that will form the main adult structure generated by the disc (Gibson et al., 2000). The anterior-posterior compartment boundary of each disc runs through the middle of this epithelium. During the third larval instar stage, some of the cells in this epithelium send out long processes, known as lumenal extensions, which traverse the disc lumen to contact the columnar cells of the disc (Gibson et al., 2000). During metamorphosis, peripodial epithelia tend to give rise to parts of the body wall integument (Milner et al., 1984; Gibson et al., 2000).
Identifier: FBbt:00001762
Synonyms: peripodial membrane; squamous peripodial membrane
Parent terms: is a squamous epithelium; part of imaginal disc
Child terms with annotated genes: peripodial epithelium of eye-antennal disc (8)

Genes expressed here (16):
- Antp (Antennapedia): (larval stage, immunohistochemistry)
- crb (crumbs): (third instar larval stage, protein expression) PMID:28306104
- Delta (delta): (third instar larval stage, immunohistochemistry) PMID:8330521
- Dfd (Deformed): (larval stage, RNA in situ) PMID:2450726
- Hr3 (Hormone receptor 3): (prepupal stage P2, immunohistochemistry) PMID:9165123; (prepupal stage P1, immunohistochemistry) PMID:9165123
- hth (homothorax): (third instar larval stage, RNA in situ) PMID:9450936; (third instar larval stage, immunohistochemistry) PMID:9450936; 1 more
- if (inflated): (third instar larval stage, RNA in situ) PMID:2961459
- Ilp8 (Insulin-like peptide 8): (wandering third instar larval stage, immunohistochemistry) PMID:31415125
- lqfR (liquid facets-Related): (third instar larval stage, immunohistochemistry) PMID:19376106
- mew (multiple edematous wings): (third instar larval stage, RNA in situ) PMID:8240969
- Msp300 (Muscle-specific protein 300 kDa): (third instar larval stage, immunohistochemistry) PMID:18820482
- pnr (pannier): (third instar larval stage, in situ reporter) PMID:20691679
- sina (seven in absentia): (third instar larval stage, immunohistochemistry) PMID:2146028
- sona (sol narae): (third instar larval stage, RNA in situ) PMID:27535473; (third instar larval stage, in situ reporter) PMID:27535473
- Sox14 (Sox box protein 14): (prepupal stage P1, immunohistochemistry) PMID:20803583
- tsh (teashirt): (third instar larval stage, in situ reporter)

Further genes annotated to more specific terms (8):
Cpr49Ac, nonC, beat-Ic, CG14598, Lip1, Osi23, CG13203, bero
